GO term: gamma DNA polymerase complex
Species: Candida tropicalis MYA-3404
Database: Gene Ontology annotations
Description: A DNA polymerase complex consisting of a large subunit, responsible for the catalytic activities, and a small accessory subunit. Functions in the replication and repair of mitochondrial DNA.
Identifier: GO:0005760
Parent terms: is a DNA polymerase complex; is a mitochondrial protein-containing complex; part of mitochondrial matrix
Aspect: cellular component
Evidence codes: IEA electronic annotation

Genes annotated directly (1):
- CTRG_02847 (DNA-directed DNA polymerase gamma): part of, IEA
